small nuclear ribonucleoprotein complex
Arabidopsis thaliana, Gene Ontology annotations

A ribonucleoprotein complex that contains at least one RNA of the small nuclear RNA (snRNA) class and as well as its associated proteins. These are typically named after the snRNA(s) they contain, e.g. U1 snRNP, U4/U6 snRNP, or 7SK snRNP. Many, of these complexes become part of the spliceosome involved in splicing of nuclear mRNAs. Others are involved in regulation of transcription elongation or 3'-end processing of replication-dependent histone pre-mRNAs.

Identifier: GO:0030532
Synonyms: small nuclear ribonucleoprotein; snRNP
Parent terms: is a Sm-like protein family complex; is a nuclear protein-containing complex; is a ribonucleoprotein complex
Child terms with annotated genes: spliceosomal snRNP complex (93)
Aspect: cellular component
Evidence codes: IEA electronic annotation

Genes annotated directly: part of, IEA (5):
- AT2G47640 (Small nuclear ribonucleoprotein family protein)
- AT1G06960 (RNA-binding (RRM/RBD/RNP motifs) family protein)
- AT3G62840 (Small nuclear ribonucleoprotein family protein)
- U2B'' (U2 small nuclear ribonucleoprotein B)
- U1A (spliceosomal protein U1A)

Further genes annotated to more specific terms (88):
AT2G05720, AT1G20580, AT2G43960, U5.10, AT3G07590, AT5G51410, AT5G20160, U2.6, ATO, AT4G30330, AT2G43370, AT3G47120, AT4G07135, LSM6B, PRP40B, AT5G64270, AT5G12280, LSM6A, AT1G54590, PRP39, MEE5, AT5G25230, AT1G70400, EMB2816, AT2G43770,
AT2G18740, LIS, RUXF, SmD3, AT4G16200, AT1G18050, LSM2, AT1G14640, U2.4, AT3G11500, AT1G66510, DOT2, U6acat, AT5G44500, SAP130a, smB, AT3G48835, AT3G49130, AT3G10845, AT2G04435, ELF9, AT1G03140, SAD1, LSM3A, AT3G56790,
AT3G24730, AT3G48840, PRP40A, AT3G55930, SNRNP-G, emb1644, AT1G07170, AT5G09390, U6-29, AT3G23325, AT5G13310, AT5G06520, SUS2, AT1G28060, AT4G14342, PRP39-2, AT5G09065, UNE6, emb1220, AT3G27600, AT2G32600, AT4G38780, LSM8, AT4G03120, LSM3B,
U2A', AT4G02840, AT1G14650, YLS8, U1-70K, AT5G13970, AT5G17440, EMB2770, AT5G19350, AT2G30000, U2.17, SAP130b, AT4G21660
